Transcription factor: ZNF768 (zinc finger protein 768)
Species: Homo sapiens
Database: ChEA3 tissue library, heart
Content: genes co-expressed with the factor in samples of this tissue

Co-expressed genes (300):
USF2, PWWP2B, MIGA2, THAP4, MRPL38, MAF1, RPP25L, ZNF358, NDUFB11, MRPL34, ATG4D, FASTK, PTGES2, DMAC2, MRPL12, AURKAIP1, GTPBP6, FBXW4, ZNF865, CIAO2B, FLOT1, NDUFA13, FAM3A, MRPS24, VEGFB,
RGL2, FIZ1, PMPCA, VPS28, SMG5, MBD3, SGTA, ATP5MC2, PHETA1, EEF1A2, NDUFS8, SELENOW, SSNA1, HSF1, CYC1, SPSB3, UBL4A, SH2B1, AIP, ERCC1, POMGNT2, THRA, TLE5, SLX9, MRPS18A,
TMEM203, PHF1, INTS11, TMEM205, FBXW5, ZNF787, HIGD2A, MPND, RSAD1, TFEB, PRADC1, BCAT2, CTDSP1, ZER1, BCS1L, ZFTRAF1, NDUFB8, ECHS1, DCXR, NDUFA11, MCRS1, FBRSL1, ACTR1B, COX4I1, ATP5F1D,
EIF3K, COMTD1, CTBP1, VPS4A, DYNC2I2, PREB, THAP11, CLPP, HACL2, SDR39U1, TLE2, R3HCC1, ENTPD6, MRPL41, NDUFB7, PXMP2, SRF, PCBD1, CUEDC2, MZT2B, BCL7B, TUSC2, CIAO3, DGCR6L, REPIN1,
MRPS26, CHMP7, APBB1, CDC34, SLC25A11, EEFSEC, DNAJB2, ST3GAL3, CPTP, IDH3G, EMC6, MCRIP2, RNF208, TOM1, TMEM109, PPIF, RPS19BP1, PTPA, HDAC11, ATP5MC1, MAP1LC3A, PROB1, NDUFB2, ECSIT, ACOT8,
TMEM201, MDH2, GYPC, MRPL28, HEXD, IFRD2, NAXE, UCK1, RILP, POLD2, ARRDC1, DPP7, ZNF511, ZNF853, LAMTOR1, BANF1, SNRNP25, IRF2BP1, CHCHD10, HSD17B10, REXO1, PIN1, RABEP2, INTS15, PFDN6,
CCDC106, FO538757.1, TSSC4, TAFAZZIN, BTBD6, MED25, NUDT16L1, GPSM1, NDUFA8, RNF5, NDUFB10, ROGDI, ECI1, ESRRA, DENND4B, ENDOG, SELENOO, FBXL15, MRPL24, ANKRD9, HAX1, EIF2B5, C3orf18, GIT1, PSMC3,
JPH2, PPP2R3B, DOHH, CRAT, DHPS, MCAT, TNIP1, MRPL16, FAM131C, ZFYVE19, MYPOP, SPATA24, SHARPIN, COX14, PRX, FXYD1, ZNF219, ASB13, SNAPIN, RP5-1187M17.10, HINT2, ZNF524, WDR83OS, MCRIP1, SF3B5,
SPG7, MRPL43, LSM10, RHOD, MARCHF9, LRRC20, CLTB, UBL7, BORCS6, ISOC2, TESK1, BSG, TIMM17B, A4GALT, C16orf86, SLC35A4, MARCHF2, ACADS, FOXO4, BAG6, KCTD2, UCKL1, TUFM, MAP2K2, NECAB3,
COX6B1, PLPP7, BAP1, PACS2, ZNF784, PANK4, URM1, PCBP4, SSU72, YJU2B, CDK2AP2, KCNH2, CASKIN2, POLR2I, SNTA1, PPP5C, ABHD14A, GTF3A, IVD, C6orf136, NDUFS3, ZBTB42, REX1BD, MZT2A, CH507-9B2.3,
ARHGEF10L, RING1, PPP1R37, MIB2, NOSIP, TUBB4B, NDUFS5, PTP4A3, CRELD1, ANAPC16, SIGIRR, DOK7, DNPEP, TOMM40L, RANGRF, ABHD8, COA3, COQ8B, NR1H2, HDHD5, SLC2A4RG, PAM16, ATP5PO, BCKDK, TPRN,
DUSP22, MRPL20, COX5A, WASH3P, GORASP1, MRPS18B, WRAP73, NDUFS2, NDUFB9, C19orf53, UQCRH, POLRMT, DDT, CDIP1, POLR2J, RAB11B, MRPL54, MACROD1, ULK3, FXR2, SIVA1, CUEDC1, PPP1R3F, SLC66A2, HSPB1
